Organism: Homo sapiens
Source: Enrichr library DisGeNET
Set type: genes associated with a disease
Resource: https://www.disgenet.org

Genes (29):
- DDIT4 (DNA damage inducible transcript 4)
- APP (amyloid beta precursor protein)
- AKT1 (AKT serine/threonine kinase 1)
- PTEN (phosphatase and tensin homolog)
- UBASH3B (ubiquitin associated and SH3 domain containing B)
- TSC2 (TSC complex subunit 2)
- PKLR (pyruvate kinase L/R)
- ITPR1 (inositol 1,4,5-trisphosphate receptor type 1)
- RAF1 (Raf-1 proto-oncogene, serine/threonine kinase)
- EIF4EBP1 (eukaryotic translation initiation factor 4E binding protein 1)
- TP53 (tumor protein p53)
- ITPR3 (inositol 1,4,5-trisphosphate receptor type 3)
- TCHP (trichoplein keratin filament binding)
- NTHL1 (nth like DNA glycosylase 1)
- BRAF (B-Raf proto-oncogene, serine/threonine kinase)
- SSTR2 (somatostatin receptor 2)
- ANXA6 (annexin A6)
- TSC1 (TSC complex subunit 1)
- CCND1 (cyclin D1)
- TNFRSF11B (TNF receptor superfamily member 11b)
- FGF13 (fibroblast growth factor 13)
- RNASE3 (ribonuclease A family member 3)
- RPS6 (ribosomal protein S6)
- PKD1 (polycystin 1, transient receptor potential channel interacting)
- MTOR (mechanistic target of rapamycin kinase)
- IFNG (interferon gamma)
- EIF2AK2 (eukaryotic translation initiation factor 2 alpha kinase 2)
- HTC2 (hypertrichosis 2 (generalized, congenital))
- PAX2 (paired box 2)

Gene set: TUBEROUS SCLEROSIS 2 (disorder)
